regulation of fatty acid oxidation
Homo sapiens, Harmonizome dataset GO Biological Process Annotations 2025

Any process that modulates the frequency, rate or extent of fatty acid oxidation. (Gene Ontology, GO_0046320)

Link: http://amigo.geneontology.org/amigo/term/GO:0046320
Set type: biological process
Association: gene-biological process associations from curated gene annotations
Measurement: association by literature curation

Genes (16):
ABCB11, ABCD1, ACADL, ACADVL, APPL2, FABP3, KLHL25, LONP2, MLYCD, PDK4, PPARA, PPARGC1A, PRKAG2, SIRT4, SOX9, TYSND1
